transport across blood-brain barrier
Gallus gallus, Gene Ontology annotations

The directed movement of substances (e.g. macromolecules, small molecules, ions) through the blood-brain barrier.

Identifier: GO:0150104
Synonyms: transport across BBB; transport across blood brain barrier
Parent terms: is a vascular transport
Child terms with annotated genes: lipid transport across blood-brain barrier (3); xenobiotic transport across blood-brain barrier (2)
Aspect: biological process
Evidence codes: IEA electronic annotation

Genes annotated directly (3):
- FLVCR2 (feline leukemia virus subgroup C cellular receptor family member 2): involved in, IEA
- SLC5A1 (solute carrier family 5 member 1): involved in, IEA
- SLC5A6 (solute carrier family 5 member 6): involved in, IEA

Further genes annotated to more specific terms (5):
ABCB1LA, ABCC1, CD36, MFSD2A, SLC27A1
